# autosomal dominant intellectual developmental disorder 62

Organism: Xenopus laevis
Source: Alliance of Genome Resources disease annotations
Evidence codes: IEA electronic annotation

An autosomal dominant intellectual developmental disorder that has material basis in caused by heterozygous mutation in the DLG4 gene on chromosome 17p13.

Associated genes (2):
- dlg4.L (discs, large homolog 4 L homeolog): implicated via orthology, IEA based on DLG4 (Hsa)
- dlg4.S (discs, large homolog 4 S homeolog): implicated via orthology, IEA based on DLG4 (Hsa)

Identifier: DOID:0061035
Synonyms: autosomal dominant mental retardation 62; DLG4-RELATED SYNAPTOPATHY; intellectual developmental disorder 62; MRD62
Parent terms: is a autosomal dominant intellectual developmental disorder
